Organism: Homo sapiens
Source: Gene Ontology annotations
Aspect: biological process
Evidence codes: IDA direct assay; IEA electronic annotation; ISS sequence or structural similarity

Genes annotated directly (8):
- SPHK2 (sphingosine kinase 2): involved in, ISS; IEA
- GATA2 (GATA binding protein 2): involved in, IEA
- ADORA3 (adenosine A3 receptor): involved in, ISS; IEA
- FGR (FGR proto-oncogene, Src family tyrosine kinase): involved in, ISS; IEA
- STXBP1 (syntaxin binding protein 1): involved in, IEA
- GATA1 (GATA binding protein 1): involved in, IEA
- TAC1 (tachykinin precursor 1): involved in, IDA PMID:34789875
- GAB2 (GRB2 associated binding protein 2): involved in, ISS

Further genes annotated to more specific terms (4):
- PLA2G3 (phospholipase A2 group III)
- SNX4 (sorting nexin 4)
- VAMP7 (vesicle associated membrane protein 7)
- VAMP8 (vesicle associated membrane protein 8)

GO term: positive regulation of mast cell degranulation
Any process that activates or increases the frequency, rate or extent of mast cell degranulation.
Identifier: GO:0043306
Synonyms: positive regulation of mast cell granule exocytosis; up regulation of mast cell degranulation; up-regulation of mast cell degranulation; upregulation of mast cell degranulation
Parent terms: is a positive regulation of leukocyte degranulation; is a regulation of mast cell degranulation
Regulates: positively regulates mast cell degranulation
Child terms with annotated genes: positive regulation of histamine secretion by mast cell (4)
